Transcription factor: TRAFD1 (TRAF-type zinc finger domain containing 1)
Species: Homo sapiens
Database: ChEA3 tissue library, endocrine glands
Content: genes co-expressed with the factor in samples of this tissue

Co-expressed genes (300):
CGN, CXCL16, SYCP2L, GCM2, PTPN23, EPB41L3, MAFB, MORN5, NLRP5, ATP5F1A, OSTF1, KLF17P2, TNFRSF18, ZMYND15, TTC22, RAPGEF5, GATA3, MGAT4A, CASR, GREM2, VMO1, BSPRY, AC006994.3, PRKD1, SPTB,
KIF13B, KLHDC7B, TDRKH, DMRT2, ROR2, ESRRG, RCAN1, CHDH, MICOS10-NBL1, TM4SF5, PCDHAC2, PVALB, VASH2, SLC7A8, CHMP4C, LRRC61, FBLN1, RAB15, ADGRG2, C3orf18, PAX1, ARHGEF37, CRACD, ATP6AP2, CCDC160,
MCC, CLIC6, SYT12, ORAI1, KANSL1L, EEIG1, CCDC92, CLEC2L, TINF2, FMO5, PTN, SEPTIN5, VDR, TNFSF10, FOXL2, LOC102723475, RASGEF1A, IPMK, ARHGAP44, PCDHAC1, CISD1, UBXN4, SIX1, PPM1H, ALDH3B2,
STEAP3, SLC7A7, DENND1C, FILIP1L, PRLR, SLC36A1, CFAP95, RALB, MSX2, RNF217, PDE4A, RP1-128M12.3, CADM4, MAP7, ID2, PLCL1, ZBED10P, CD4, ZC3H13, TRIM14, EPHA7, ESPN, SYK, CD109, S100A11,
RP11-1223D19.5, MAPRE3, PLCB1, RTN1, FAM25C, POU2F3, GLTPD2, N4BP3, BX842568.1, TBC1D1, ARF3, PRSS22, BATF, CXCL10, SMKR1, ACSL3, CD59, SOCS2, AHCYL1, FAM107B, ADAM23, DMRT3, TMED10P2, ZNF664, PTH,
EI24, UPK3A, EMX1, RP11-345K20.2, NUCB2, DCTN1, ANKRD34B, STAP2, KIF3A, ERP29, FAM171A1, KIAA1549L, EPHA1, LYNX1, POU2AF2, CHRNA4, RAB6C, GRHL1, LLGL2, TMEM61, CBLC, MYO5A, DCAF12L2, LGI2, NDST2,
RAB5B, COBL, MYBPC2, GCNT4, IRX3, GPR160, MBP, SCRN1, SLC9D1, RAB19, HCG4P3, DENR, ENPEP, PDAP1, SGK1, REXO2, PACS1, HSPB8, TMEM109, NCKIPSD, DBI, LRP10, GUCY1B1, CFB, FRMPD4,
TNIP1, TMEM221, SV2A, CCDC86, SPATA17, KL, PKP2, EPN3, PLAT, TC2N, SEC14L6, SAMD10, RLN1, CHMP5, FAM149A, GBP2, DSC2, ROR1, KCNJ13, OSGIN2, DSC1, LRRC10B, PLA2G4A, NUCB1, TPSP2,
RABEP1, PDZD8, RP11-651K21.1, SIGLEC5, SLC17A5, DMTN, INPP1, DHRS7, MLLT6, GAD1, ANXA7, RAB17, CHGA, GCNT1, DOP1B, PTMS, FBXO2, BX842568.2, IPO8, WDTC1, PGM5P4, PLA1A, NEXMIF, WWP1, ATP5F1B,
PALM3, ARAF, XXBAC-BPG116M5.17, AC013461.1, CD9, HSFX1, ILDR1, RP11-407N17.3, TMEM106C, ATP13A2, BUD23, AP000322.53, CH507-396I9.3, HMCES, LRRFIP1, PRR36, GPR88, GLB1L, GMIP, FOXL2NB, B4GALNT3, BUD13P1, B4GALNT4, ACTN4P1, ATP1B1,
HLA-A, RP11-696F10.1, RP11-730A19.9, NTM, KRTCAP3, C10orf71, DNAH11, RAB11FIP5, ATP5PBP5, ATP7B, ZC4H2, PRKCG, ACTR1B, AC079325.6, SLC6A1, DNAI1, DNM1L, DENND2D, IL17RD, FBP1, MAF, CLTRN, AL592183.1, HMGA1P8, GIGYF2,
EFCAB14, RLN2, EIF2AK1, PGM1, R3HDM1, SLC4A2, PDLIM1, AMOT, RTKN, EFNB3, SLC15A1, ITM2C, GLS2, RNF225, EMILIN2, PTPRD, TOM1L1, DSG2, CTD-2331H12.5, EHF, MIR1199, RARRES2, KCNH3, CFAP144, CH507-210P18.3
